# YBX2 (Y-box binding protein 2)

Organism: Homo sapiens
Source: ChEA3 tissue library, skin
Content: genes co-expressed with the factor in samples of this tissue

Co-expressed genes (300):
ZSCAN10 VRTN SYT6 PHC1 ALPL JPH4 PHC1P1 GAL3ST3 KIF1A CCDC92B ZIC2 GALNT17 SLC7A3 CNMD CAMKV PODXL UNC5D CHST4 SYT3 NMRK2 FGFR4 OTX2 ZIC3 PDZD4 ZDHHC19
RIMS4 N4BP3 CRIP3 COL26A1 CENPVL1 RP11-141O19.1 CLDN6 JPH3 LRFN2 USP44 RCOR2 RP1-302G2.5 C13orf42 MSX2P1 GABRB3 IGLON5 PRKCG PROKR1 CHST8 PHF21B KIRREL2 SCN4A GRIK5 EPHA1 PABPC1L2B
ZIC5 C19orf84 ADD2 LY6L SNRPN CRIPTO ARID3B EPHA8 GRID2 UCMA FAM163B CACNG5 TAFA4 KLHDC7A SEPHS1 NKAIN1 ANKRD24 CYP2S1 ZDHHC22 ENTREP2 TUNAR NLGN4X LIN28B C16orf96 SLC2A3
LHFPL4 SYNDIG1L PRSS50 LIN28A ATP1A2 ZFP42 TMEFF1 BNIP3P9 ADCY5 GLDC SALL4 CBX2 VWDE LARGE2 GPC4 PRSS46P RBPMS2 RP11-554D14.2 OGDHL TRIM71 PDE9A CRYGEP AASS PLPPR3 IGFBP2
BEND4 TERF1 NR6A1 ECEL1P1 MFSD6L PALM3 SMPDL3B PTPN5 SINHCAF LRRN1 GH2 KIF5C GABRA5 UNC13A APELA CNTNAP2 IGSF21 CACNA2D2 CHST13 LL0XNC01-16G2.1 POLR3G ANOS1 PROM1 RP11-392E22.3 DPEP3
JARID2 TMEM132B FZD5 SALL2 RAB17 FAM131B SLC16A1 CGN KCNK5 B3GNT7 L1TD1 ITLN2 LAPTM4B CECR2 KCNG3 LARP7 FIMP1 LPCAT1 SCAMP5 SYT4 TMEM82 EIF4E1B ATP1A3 CACNA1I NIPSNAP1
ADCYAP1R1 HRH3 UGP2 LINGO1 MAGEL2 CELSR3 HCN4 MSH2 DNMT3B PROKR2 PDYN PRR36 FRAS1 NNAT SCG3 ADGRL1 FEZF1 VASH2 PRDM14 HTR7 ADRA2B CALB1 PIPOX IGSF1 DGKK
ACVR2B PLA2G3 CD24 MMP15 MCRIP2P1 KLKB1 BHLHA9 LRRK1 HES3 NLN KDR PRSS44P RASL11B UGT3A2 GDF3 FGFBP3 RP11-240B13.2 SNAI3 MYCLP1 KLHL23 CBS KCNH2 MMP25 HTR1A LRRC3B
GPR19 ERBB2 DPPA4 STRBP GPC2 TACR3 SLC29A1 PRM1 HTR2C GET1P1 NUP210 KCNQ2 IGF2BP1 RP5-1155K23.4 PSIP1 TNNI3 TSPAN33 KLRG2 ENHO RAB11FIP4 TBX22 CD200 FAM220CP AMBP KIF26A
GPR20 UTF1 ADCY2 SYT1 NLGN3 CENPVL3 NFE2L3 ROR1 TMEM178B AKAP1 RP11-420K14.3 CACNG7 IGF2BP3 TCF15 PRSS45P RP11-284L19.1 CRABP1 GRPR RAB3C RNF44 RNF2P1 DAZL SYT2 TEK ZNF589
FREM2 PODXL2 ANKRD18CP TET1 ARVCF MSANTD3-TMEFF1 SULT4A1 PIM2 PVALB HHLA1 RND2 FAM169A IQGAP2 NUDT10 ADCY8 JADE1 LOC102724560 TCEAL5 RP11-114H24.2 GABRQ RIMS3 LCK RPL39L KCNK12 CA11
KDM1A SEMA6A DPYSL3 GRAMD1A PELP1 GHRHR B3GALT5 LA16C-349E11.1 SLC8A2 TUBB2B ALPK3 CUZD1 SEZ6L2 LRRC37A12P FXYD7 CTD-2537I9.19 PCDH1 IL17RD SMO ERVMER34-1 STK26 NAP1L3 AIF1L EMX1 TDRP
